Organism: Homo sapiens
Source: MSigDB 2026.2.Hs, Human Phenotype Ontology

Members (6):
CPT2 WNK1 ATP6V1B1 KCNJ10 SLC4A4 SLC26A3

Gene set: HP_ABNORMAL_CIRCULATING_BICARBONATE_CONCENTRATION
Abnormal circulating bicarbonate concentration. Any deviation from the normal concentration of bicarbonate, HCO3[-], in the circulation. []
Exact source: HP:0032065
